Organism: Mus musculus
Source: Gene Ontology annotations
Aspect: biological process
Evidence codes: IBA biological aspect of ancestor; IDA direct assay; IEA electronic annotation; IGI genetic interaction; IMP mutant phenotype; ISO sequence orthology; ISS sequence or structural similarity

Genes annotated directly (19):
- Nle1 (notchless homolog 1): acts upstream of or within, IMP (occurs in hematopoietic stem cell; negatively regulates mitotic cell cycle) PMID:24062412
- Foxc1 (forkhead box C1): involved in, ISS; IEA; ISO
- Brinp1 (bone morphogenic protein/retinoic acid inducible neural specific 1): involved in, IDA PMID:20025061; IEA; IBA
- Brinp3 (bone morphogenetic protein/retinoic acid inducible neural specific 3): involved in, IDA PMID:20025061; IEA; IBA
- Nherf1 (NHERF family PDZ scaffold protein 1): involved in, IEA; ISO
- Tnf (tumor necrosis factor): involved in, IDA PMID:26808574
- Btg4 (BTG anti-proliferation factor 4): acts upstream of or within, IDA PMID:10995567
- Ptpn3 (protein tyrosine phosphatase, non-receptor type 3): involved in, IEA; ISO
- Rb1 (RB transcriptional corepressor 1): acts upstream of or within, IGI with Abl1 PMID:8612582
- Mad2l1 (MAD2 mitotic arrest deficient-like 1): acts upstream of or within, ISO
- Cts7 (cathepsin 7): acts upstream of or within, IMP (negatively regulates mitotic cell cycle) PMID:18776147
- Brinp2 (bone morphogenic protein/retinoic acid inducible neural-specific 2): involved in, IDA PMID:20025061; IEA; IBA
- Gas1 (growth arrest specific 1): acts upstream of or within, ISO | involved in, ISS; IEA; ISO
- Btg3 (BTG anti-proliferation factor 3): acts upstream of or within, ISO PMID:9632145
- Angel2 (angel homolog 2): involved in, IEA; ISO
- Scrib (scribbled planar cell polarity): involved in, ISS; IEA; ISO
- Bcl2 (B cell leukemia/lymphoma 2): acts upstream of or within, IDA (negatively regulates mitotic cell cycle) PMID:9241272
- Abl1 (Abl proto-oncogene 1, non-receptor tyrosine kinase): acts upstream of or within, IDA PMID:8612582; IGI with Rb1 PMID:8612582; IGI with Trp53 PMID:8612582
- Trp53 (transformation related protein 53): acts upstream of or within, IGI with Abl1 PMID:8612582

Genes annotated directly: involved in, ISO (6):
Egfr, Heca, Hnf4a, Pml, Timp2, Trim35

Further genes annotated to more specific terms (195):
Abraxas1, Acvr1, Apc, Arhgap33os, Atf2, Atm, Atr, Aurkb, Aven, Babam1, Babam2, Bard1, Birc5, Blm, Bmp4, Bmp7, Brca1, Brcc3, Brcc3dc, Brd7, Brsk1, Btn2a2, Bub1, Bub1b, Bub3,
Cacnb4, Ccl2, Ccnd1, Ccng1, Cdc14b, Cdc20, Cdc73, Cdk1, Cdk2ap2, Cdk5rap3, Cdkn1a, Cdkn1b, Cdkn1c, Cdkn2b, Cdkn2d, Cenpe, Cep192, Chek1, Chek2, Chfr, Chmp4c, Clspn, Creb3l1, Crlf3, Ctdsp1,
Ctdsp2, Ctdspl, Ctnnb1, D7Ertd443e, Dact1, Dcun1d3, Dgkz, Dlg1, Donson, Dtl, E2f7, Eme1, Eme2, Esr1, Etaa1, Ezh2, Fam107a, Fancd2, Fbxo31, Fbxo5, Fbxo7, Fgfr2, Fgfr3, Fhl1, Foxn3,
Foxo4, Fzd3, Fzr1, Gigyf2, Gjc2, Gmnn, Gpnmb, Gpr132, Gtpbp4, Haspin, Hexim2, Hus1, Hus1b, Ier3, Ik, Inhba, Inip, Ints3, Jade1, Kank2, Khdc3, Klf4, Klhl22, Kntc1, Mad1l1,
Mad2l1bp, Mbd4, Mbtps1, Mbtps2, Meioc, Miip, Mir26a-1, Mir26a-2, Mir26b, Mre11a, Mrnip, Msh2, Mtbp, Muc1, Mus81, Myo16, Nabp1, Nabp2, Nae1, Nbn, Ndc80, Nek11, Nme6, Nop53, Nuf2,
Ovol1, Pabir1, Pdik1l, Pinx1, Pkd2, Pkmyt1, Plk1, Plk3, Ppp2r3d, Prkdc, Prmt2, Psmg2, Pten, Rad17, Rad21, Rad50, Rad9a, Rad9b, Rbbp8, Rbl1, Rbl2, Rbm46, Rfwd3, Rgcc, Rint1,
Rpa2, Rps27l, Sde2, Setmar, Slfn1, Spc24, Spc25, Spdl1, Stk35, Syf2, Taok1, Taok2, Taok3, Tex14, Ticrr, Timeless, Tipin, Tom1l1, Tom1l2, Topbp1, Tpr, Tpra1, Trex1, Triap1, Trim39,
Trip13, Tsnax, Ttk, Uimc1, Usp44, Vps4a, Wac, Wee1, Xpc, Ythdc2, Zc3h12d, Zfp207, Zfp36l1, Zfp36l2, Zfp655, Zfp830, Zfyve19, Zw10, Zwilch, Zwint

GO term: negative regulation of mitotic cell cycle
Any process that stops, prevents or reduces the rate or extent of progression through the mitotic cell cycle.
Identifier: GO:0045930
Synonyms: down regulation of progression through mitotic cell cycle; down-regulation of progression through mitotic cell cycle; downregulation of progression through mitotic cell cycle; negative regulation of mitotic cell cycle progression; negative regulation of progression through mitotic cell cycle
Parent terms: is a regulation of mitotic cell cycle; is a negative regulation of cell cycle
Regulates: negatively regulates mitotic cell cycle
Child terms with annotated genes: mitotic cell cycle checkpoint signaling (122); negative regulation of mitotic nuclear division (46); negative regulation of mitotic cell cycle, embryonic (2); cell cycle switching, mitotic to meiotic cell cycle (4); negative regulation of mitotic cell cycle phase transition (168); negative regulation of mitotic cell cycle DNA replication (1)
